Organism: Homo sapiens
Source: ChEA3 tissue library, lung
Content: genes co-expressed with the factor in samples of this tissue

Co-expressed genes (300):
BEND3P3, SNX18P26, RP11-690I21.3, CTC-250P20.2, RP11-100G15.12, TUBA3D, RP11-123K3.4, AL365273.1, RP11-403I13.4, FXYD6-FXYD2, OR5BA1P, RNF186, PTCHD3P1, AL450992.6, SPATA20P1, XXBAC-BPG181B23.6, BP-2171C21.2, YTHDF3, AC007272.3, AC213203.1, CSPG4P5, RP11-848G14.2, GPR79P, RP11-613H2.1, RP11-508N22.9,
RP11-403P17.5, AC018804.6, XX-FW81066F1.2, DEFB109B, RP11-84A14.6, OR5BK1P, BCRP1, RP11-402G3.5, AC055876.1, PDZK1P1, RP11-192N10.2, RP11-605P22.1, TRIM26BP, CYP4A26P, CLDN34, SIGLEC22P, RP11-15B24.3, RP11-741G21.1, RP13-210D15.4, IGHE, LGALS9DP, AC007283.4, CTC-312O10.2, RP11-131M6.1, IFITM4P,
RNF2P1, AC131097.4, RP11-481L19.3, RP11-481L19.2, RP13-228J13.10, ULK4P2, OR2A42, RP11-727A23.8, AC004381.8, RP11-586K12.13, AC073464.7, OR8T1P, RPL23AP34, GPAA1P1, PTP4A1P6, NUP210P3, GPR146, RP11-672F9.1, KRT18P60, PPP1R9B, GRIFIN, KRTAP5-2, OR10AB1P, FAM238A, FOXS1,
BMS1P7, BMS1P21, RP11-182J1.14, OR6U2P, AC005779.2, HCG22, RP11-303G3.6, MRPL35P3, ENPP7P7, LA16C-60H5.7, OR52H2P, RHOXF1P1, CCL27, FAM74A3, RP11-644F5.15, PCBP2, RP11-1281K21.2, SPINK7, TSSK2, ENPP7P5, PFN1P4, CTD-2285G11.1, AGAP13P, NIPA2P1, TUBA3E,
RP11-23J9.7, AC010642.2, OR5E1P, RP11-645C24.4, RP11-106M3.2, MED28P8, FAM25BP, RP11-231C14.6, RP1-172H20.4, COX7BP2, AC093063.2, CDRT15P1, REG3G, AC009120.3, RP11-166N6.3, RP11-346J10.2, RP11-266K4.1, PLGLA, AC090774.2, RP13-210D15.9, GOLGA8M, RP11-403I13.9, CDRT15, OR2A1, OR5BT1P,
RP5-937E21.8, RP13-644M16.4, RP11-382B18.5, RP3-511B24.5, PFN1P8, FAM151A, RP11-141C7.2, RP11-113C12.4, DFFBP1, OR52V1P, VENTXP6, ETDB, RP11-274B21.13, AC114737.3, FAM25A, OR7E101P, BMS1P3, RP11-477J21.2, OOSP1, C5orf67, KIAA0040, RP11-506K19.1, PFN1P6, C14orf180, RP11-50E11.2,
UGT2B10, CCDC150P1, ANKRD62P1, SMIM10L2B, RSU1P3, CCDC196, AC073135.8, CICP6, RP11-343C2.9, RP11-250H24.2, LINC02881, RP11-368M16.7, PGBD4P3, OR6E1P, RP11-576N17.3, RP11-1280N14.3, EEF1DP7, RP11-505K9.4, PFN1P3, RP11-686G8.1, RP11-752G15.4, GS1-124K5.8, RP5-1173I20.1, HMGN2P28, AF011889.5,
PPP1R2P4, TSSK1B, RP11-213G2.1, AQP2, CYP2G1P, TMED6, PINK1, LY6L, DPPA2P4, RP11-343C2.7, CTD-2649C14.1, SLC30A5, ACSM5P1, ULK4P1, RP11-1305N21.3, RP11-74M13.5, RP11-402G3.3, PCBP2P1, AC027682.1, RP11-702H23.2, RP11-404P21.9, OR56B4, SULT1A3, OR2A4, PRR13P2,
RP11-340E6.1, RP11-157L3.6, AC243587.1, HMGN2P5, RP11-23J9.6, ENPP7P1, KRT8P47, RP11-346M5.1, PPP1R2, GJA9, ENPP7P4, RP11-322E11.6, TSGA10IP, ZNF512, RPS21P4, RP4-665N4.4, AC023908.1, PLGLB2, DPYS, BET1L, RBBP4P2, ACKR5, RP11-369J21.13, PPIEL, TDH,
RP11-322N21.2, CDK3, RP11-474N8.9, LAP3, TRIOBP, ULK4P3, BTNL10P, RP11-551L14.8, POLDIP2, RP11-986G18.3, AC096579.13, RP11-697N18.3, DEFB109A, MBL3P, TNNI3K, CHSY3, PDE4DIPP4, VPS11, AC005041.11, RAB44, DPPA2P3, PDPK2P, GBGT1, ADAM21, CTC-527H23.1,
RP3-465N24.5, RNASE3, RP11-392E22.5, RP11-184J23.2, RNASE2, CSPG4P13, SVIL2P, TRGV1, TBC1D14, SMURF2P1, CLCP1, GCSHP3, ZNF705A, PARG, CTD-2313N18.7, RP11-815J4.6, OR2C3, GKN3P, MRPS6P2, ALX3, REP15, FAM91A1, UGT2B4, UBE2Q2P11, RPL23AP51,
MYH7, NUTF2P3, CH17-385C13.2, CDX1, IMPA1P1, RP11-723O4.3, AGAP10P, PARGP1, LRRC37A15P, RP13-33H18.1, MGAT2, CTD-2547E10.6, RP11-440I14.4, NAA60, AC007389.1, CH17-478G19.2, DEFB109D, AP005242.1, RP11-342A23.1, RP11-27I1.4, AC018735.1, HMGN2P38, AC005822.1, ALDH3B1, CR848007.2

Transcription factor: ZBED1 (zinc finger BED-type containing 1)
